Organism: Homo sapiens
Source: Enrichr library Rummagene signatures
Set type: gene sets mined from supplementary tables of open-access papers
Resource: https://rummagene.com/

Labelled down (206):
MCFD2, DPY19L3, CASP1, NR3C1, SLFN5, TMEM263, MAP4K3, TVP23C-CDRT4, RAB1A, SLC35F5, WDFY4, HMX3, OAZ2, TFG, SH2B2, TFAP2E, YBX2, ARF4, YIPF5, SPEG, NPNT, PSEN1, HSD17B12, ADGRA3, IBTK,
SERINC5, FAM229A, TCF21, GPAM, ARID3A, PNMA5, GFPT2, LY96, CXCL2, MGRN1, QTMAN, ZPBP2, AKR1C3, RABL3, ZFP1, UBE3D, TRIO, PON3, RBP4, FAM20B, BCL2L15, TACSTD2, CDCP1, SLPI, MT1X,
RNF152, CAMLG, RELCH, CXCL1, GSN, DACH2, SPECC1, VPS26C, LGALS8, LIX1, HIGD2B, NUMB, HIGD2A, ST3GAL6, GPM6B, ORMDL3, MYOCD, ADK, FOXQ1, HIPK2, MZB1, CXCL3, SFT2D2, HCCS, TSGA13,
SIK2, CLCN4, CTSK, NT5C3A, ITGAX, DMAC2L, GLB1, DRAM2, CREB3, FAM219A, CFAP57, PRDX5, RCL1, KIF3A, HEXIM2, MARCKS, NMT1, SEC22B, GHRL, IQCF1, TCIM, SUGCT, LAMC2, TMED9, FAAP20,
ACBD7, ATP6V0E1, SLC38A10, TMEM63A, RAP1BL, GOLGA3, LTBP3, GFPT1, VAMP5, AKR1C1, HSD17B3, RAB33B, FLYWCH2, CSGALNACT2, AKR1C2, MOXD1, ZNF446, GJA1, DAAM1, NUS1, PPARG, VKORC1, HS3ST1, CA2, ZMAT4,
MTMR6, RAP2A, CEBPA, NIPSNAP3A, ADAM12, MVP, CD300LD, TMTC2, ANKH, OAT, FYTTD1, RAB27B, HYOU1, B3GALT5, RAP1B, TSC22D2, FAF2, BCAR3, PPIL4, TMEM106B, AFF1, TMEM167B, GOLPH3L, HSPA13, TSPAN6,
COL18A1, VPS35, CCR3, MT2A, SFT2D3, SLC12A2, MAG, MGAT4C, PRXL2A, ERLIN1, TBK1, AKR1C4, TMEM168, SNX2, CA5A, ITM2A, IL12RB1, CYP11A1, HOMER2, USP16, TSPAN33, SLC25A19, ALG11, TBC1D10A, CRHR2,
NPTX1, TVP23B, MMRN2, SDE2, ADAMTS15, RALB, DLG1, FCMR, ZNF260, MAP3K2, BTAF1, GPC5, NIPSNAP3B, CANX, RND3, TVP23C, ARV1, ENTREP2, SELENOW, CFAP276, MMP10, CYP1B1, CCDC126, NIPAL1, GFI1,
GZF1, IKZF3, RSU1, LAPTM4A, STAC, SDF2L1

Gene set: PMC8200538-Table 1.xlsx-Tabelle2-GSE11924 TH1 VS TH2 CD4 TCELL DN
Study: PMC8200538, GSE11924
